microRNA set: NONHSAG020374
Species: Homo sapiens
Database: miEAA, NPInter mature

microRNAs (2):
hsa-miR-1249-3p hsa-miR-3139
